positive regulation of t-circle formation
Canis lupus familiaris, Gene Ontology annotations

Any process that activates or increases the frequency, rate or extent of t-circle formation.

Identifier: GO:1904431
Synonyms: positive regulation of telomeric circle formation; up regulation of t-circle formation; up regulation of telomeric circle formation; up-regulation of t-circle formation; up-regulation of telomeric circle formation; upregulation of t-circle formation
Parent terms: is a positive regulation of telomere maintenance; is a positive regulation of cellular component biogenesis; is a regulation of t-circle formation
Regulates: positively regulates t-circle formation
Aspect: biological process
Evidence codes: IEA electronic annotation

Genes annotated directly (1):
- SLX1A (structure-specific endonuclease subunit SLX1A): involved in, IEA
